Gene list: GOBP_PHOTORECEPTOR_CELL_MAINTENANCE
Species: Homo sapiens
Database: MSigDB 2026.2.Hs, GO biological process
Description: photoreceptor cell maintenance
Exact source: GO:0045494

Members (38):
- IQCB1 (IQ motif containing B1)
- CDHR1 (cadherin related family member 1)
- CRB2 (crumbs cell polarity complex component 2)
- USP45 (ubiquitin specific peptidase 45)
- SLC2A1 (solute carrier family 2 member 1)
- NXNL1 (nucleoredoxin like 1)
- ARAP1 (ArfGAP with RhoGAP domain, ankyrin repeat and PH domain 1)
- CDH23 (cadherin related 23)
- NPHP3 (nephrocystin 3)
- LCA5 (lebercilin LCA5)
- BSG (basigin (Ok blood group))
- RDH12 (retinol dehydrogenase 12)
- RP1 (RP1 axonemal microtubule associated)
- PROM1 (prominin 1)
- BBS1 (Bardet-Biedl syndrome 1)
- BBS10 (Bardet-Biedl syndrome 10)
- ESRRB (estrogen related receptor beta)
- RAB28 (RAB28, member RAS oncogene family)
- BBS12 (Bardet-Biedl syndrome 12)
- ADGRV1 (adhesion G protein-coupled receptor V1)
- USH2A (usherin)
- ATP1B2 (ATPase Na+/K+ transporting subunit beta 2)
- TMEM216 (transmembrane protein 216)
- USH1C (USH1 protein network component harmonin)
- CLRN1 (clarin 1)
- SPATA7 (spermatogenesis associated 7)
- MKKS (MKKS centrosomal shuttling protein)
- PCDH15 (protocadherin related 15)
- NXNL2 (nucleoredoxin like 2)
- USH1G (USH1 protein network component sans)
- CIB2 (calcium and integrin binding family member 2)
- BBS2 (Bardet-Biedl syndrome 2)
- MAK (male germ cell associated kinase)
- TULP1 (TUB like protein 1)
- RP1L1 (RP1 like 1)
- DRAM2 (DNA damage regulated autophagy modulator 2)
- ANK3 (ankyrin 3)
- BBS4 (Bardet-Biedl syndrome 4)
